Organism: Bos taurus
Source: Gene Ontology annotations
Aspect: biological process
Evidence codes: IEA electronic annotation

Genes annotated directly: involved in, IEA (4):
ARHGAP21, NHERF1, RIPOR1, YWHAZ

GO term: establishment of Golgi localization
The directed movement of the Golgi to a specific location.
Identifier: GO:0051683
Synonyms: establishment of Golgi apparatus localization; establishment of Golgi body localization; establishment of Golgi localisation
Parent terms: is a Golgi localization; is a establishment of localization in cell; is a establishment of organelle localization
